Organism: Canis lupus familiaris
Source: Gene Ontology annotations
Aspect: molecular function
Evidence codes: IBA biological aspect of ancestor; IEA electronic annotation

Genes annotated directly (4):
- A0A8I3P8V9: contributes to, IBA | enables, IEA
- PTAR1 (protein prenyltransferase alpha subunit repeat containing 1): contributes to, IBA
- RABGGTA: contributes to, IBA | enables, IEA
- RABGGTB: contributes to, IBA | enables, IEA

GO term: Rab geranylgeranyltransferase activity
Catalysis of the reaction: 2 geranylgeranyl diphosphate + protein-cysteine = 2 S-geranylgeranyl-protein + 2 diphosphate. This reaction is the formation of two thioether linkages between the C-1 atom of the geranylgeranyl groups and two cysteine residues within the terminal sequence motifs XXCC, XCXC or CCXX. Known substrates include Ras-related GTPases of a single family and the Rab family.
Identifier: GO:0004663
Synonyms: geranylgeranyl-diphosphate,geranylgeranyl-diphosphate:protein-cysteine geranyltransferase activity; GGTase-II activity; GGTaseII activity; protein geranylgeranyltransferase type II activity; Rab-protein geranylgeranyltransferase activity; RabGGTase activity
Parent terms: is a protein geranylgeranyltransferase activity
